Organism: Homo sapiens
Source: ChEA3 tissue library, pancreas
Content: genes co-expressed with the factor in samples of this tissue

Co-expressed genes (300):
INTU, ADAMTSL3, FBXO15, TBC1D8B, KIAA1328, NOPCHAP1, RPAP2, MIPOL1, FCRL5, FAM228B, ASTN2, MAB21L3, RP11-526A4.1, ZNF814, KPNA5, TMEM212, FRK, ATP9B, SLFN12L, SFT2D2, SULT1B1, ZNF37BP, BLOC1S6, ADAM32, ODF2L,
EFCAB6, ZNF471, MYLK3, BAZ2B, SZT2, TMEM182, SLC9A4, EPPIN, NRDE2, PEAK1, TMEM45A, CYP3A5, CCDC169, SPTLC3, AP002962.1, ZNF37A, RP11-749H20.3, CFLAR, ZNF233, LCLAT1, CCDC90B, USP8, ASB3, ANKRD36B, HTN1,
NBPF9, EPB41L4A, FSIP2, VPS13B, TBC1D32, RP1-76C18.1, MORC4, TPRXL, AC092933.4, GABPB2, CCDC144BP, PGM5P2, ORC4, AKAP9, IQCF3, MROH7, RP11-616K22.1, RASEF, LDHAL6CP, NKTR, BCAS3, PACRGL, ANKRD36, EFHC1, SCAND2P,
CCDC122, SLC26A8, INSL6, ZNF383, GSG1, RP3-449O17.1, CTD-2583A14.11, GK5, PLEKHA5, EP400P1, CTC-281F24.3, GCC2, HINFP, FAM241A, ZNF611, RNPC3, ZNF26, SLC35E3, SCAPER, ESCO1, GOLGB1, ZNF280D, C4orf36, CLK3, FAM227A,
RP11-536C10.3, CFAP44, ZNF713, GOLGA4, N4BP2L2, NUBPL, FCAR, CROCCP3, BOD1L1, AL354822.1, BDP1, GOLGA2P5, CYSLTR1, IGHVII-30-43, XRCC2, TFPI, EFCAB3, RILPL1, AC005086.2, SYNE2, MPV17L, CDC42BPA, ZNF224, TRIP11, SPDYE10,
SPINK9, ZNF891, USHBP1, ALPK1, SLC38A6, SHPRH, FBXW12, WFDC11, CATSPER2, PA2G4P4, CYP46A1, TRIM22, CCDC144A, CROCCP2, ZNF506, USP33, CICP27, ZNF829, PEX26, GTF2IRD2, SLC2A11, ZNF785, CCDC191, AC093826.1, CCDC171,
ANKS3, NADSYN1, C5AR2, RP11-153M7.3, CCDC200, HTN3, CASP16P, CFAP74, AP000347.2, POTEC, ZNF665, FTO, CTB-159G17.3, ANKRD26, DNASE1, SPN, OR4A14P, ADGRD2, TRAPPC12, AL691477.1, HERC2P9, PATJ, ZFC3H1, LUC7L3, AC017081.1,
AC017081.3, NECTIN4-AS1, RPL7L1P12, CFAP69, ZNF605, C2orf92, ZNF793, CCDC146, ENOSF1, ANKDD1A, FBXO22, GYG2P1, AC009060.1, ZNF587, NEIL1, CD163, WDPCP, RBM25, ZNF621, STK3, GTF2IP20, FNBP4, SFXN2, REL, ASPA,
AC004824.1, AC004824.2, ZBTB8A, C3orf62, AC009120.3, ZBTB8B, NIBAN3, CCDC30, SPP2, ZNF8, ACSF3, ANKRD36C, AC156455.2, OPA3, BPTF, FAM221A, XKR9, CHD7, LRRC57, RPS6KA5, POLR2J3, DUSP18, HLA-DQA1, WASH6P, CFAP54,
ZNF101, ACACB, MPHOSPH8, LRRC37A2, RP11-231C14.4, TSLIG3C, LINC02210, AGO3, RP5-1041C10.3, ZNF556, XPNPEP3, RP11-83A24.1, WDR97, OR7E128P, NAIP, CA5A, AL354828.2, ZNF385C, CHST12, SRSF11, IL12RB1, RDH16, ARID4A, SPDYE16, ZNF791,
TRIM73, RAD51D, TCF25, KCTD19, RP11-229P13.2, AC073052.1, STRC, ZMAT1, PCDHGA8, HTR3B, SLC71A3P, IFT81, HLA-V, PHB1P19, RNASE10, CDKL5, STAG3L2, CENPC, CCDC57, LUC7L, PNISR, FAM193A, MTRFR, CARD14, LRIG2,
RP11-307A17.2, HEMK1, PHIP, ZNF70, NEMF, CYP2C9, CH17-472G23.4, GOLGA6L9, TMEM266, SEPTIN7P2, ING5, SAG, FAM106A, TRPV3, CEP290, CATSPERG, PDE6A, AP000347.4, PIGL, GTF2IRD2B, PDE4C, GGA1, PNN, ANKRD18A, SFSWAP

Transcription factor: ZSCAN30 (zinc finger and SCAN domain containing 30)
